# TG(20:2n6/20:5(5Z,8Z,11Z,14Z,17Z)/22:5(4Z,7Z,10Z,13Z,16Z))

Organism: Homo sapiens
Source: Harmonizome dataset HMDB Metabolites of Enzymes
Set type: metabolite
Association: protein-metabolite associations by manual literature curation
Measurement: association by literature curation

Genes (34):
LIPF CES1 CEL MGLL APOA4 SLC27A1 APOC3 LIPC CPT1A APOB PNPLA3 DGAT1 MTTP LIPG MOGAT2 CPT1B PNPLA4 PNLIPRP1 MOGAT3 CPT2 CD36 CETP APOA1 P4HB APOA5
PLB1 LPL APOE MOGAT1 LIPE DGAT2 PNLIP PNLIPRP2 LIPA

Link: http://www.hmdb.ca/metabolites/HMDB53607
